GO term: fasciculation of motor neuron axon
Species: Drosophila melanogaster
Database: Gene Ontology annotations
Description: The collection of motor neuron axons into a bundle of rods, known as a fascicle.
Identifier: GO:0097156
Parent terms: is a axonal fasciculation
Aspect: biological process
Evidence codes: IMP mutant phenotype

Genes annotated directly (4):
- bchs (blue cheese): involved in, IMP PMID:19176804
- mid (midline): involved in, IMP PMID:7646885
- Mmp1 (Matrix metalloproteinase 1): involved in, IMP PMID:18045838
- Mmp2 (Matrix metalloproteinase 2): involved in, IMP PMID:18045838
